Kinase: PAK6 (p21 (RAC1) activated kinase 6)
Species: Homo sapiens
Database: KEA3, BioGRID 2021 library
Content: binding partners from BioGRID

Interacting proteins (32):
APP, AR, CDC42, CDH1, CDK1, DAPK1, ESR1, FBXO7, HRAS, HSF2BP, HSP90AA1, LIMK1, LNX1, LRRK1, LRRK2, MAPK14, MDM2, MYC, NEK6, PAK4, PAK6, PTPRD, RAC1, RHOJ, RHOV,
SEMA3B, SNX2, TPD52L1, YWHAE, YWHAG, YWHAQ, YWHAZ
